Organism: Homo sapiens
Source: Gene Ontology annotations
Aspect: biological process
Evidence codes: IBA biological aspect of ancestor; IDA direct assay; IEA electronic annotation; IGI genetic interaction; IMP mutant phenotype; ISS sequence or structural similarity; NAS non-traceable author statement; TAS traceable author statement

Genes annotated directly (32):
- PPIB (peptidylprolyl isomerase B): involved in, IDA PMID:11688976
- CXADR (CXADR cell adhesion molecule): involved in, IMP PMID:15800062
- CXCL17 (C-X-C motif chemokine ligand 17): involved in, IEA
- SAA1 (serum amyloid A1): involved in, NAS PMID:12557751
- SYK (spleen associated tyrosine kinase): involved in, IDA PMID:12885943
- XCL1 (X-C motif chemokine ligand 1): involved in, TAS PMID:11889129
- CCL3 (C-C motif chemokine ligand 3): involved in, IDA PMID:10706735
- CXCR1 (C-X-C motif chemokine receptor 1): involved in, NAS PMID:37433790; IBA
- PIK3CD (phosphatidylinositol-4,5-bisphosphate 3-kinase catalytic subunit delta): involved in, TAS PMID:20940048
- LGALS3 (galectin 3): involved in, IDA PMID:10925302; IBA
- GPR35 (G protein-coupled receptor 35): involved in, IDA PMID:35148838
- S100A8 (S100 calcium binding protein A8): involved in, IDA PMID:12626582; IBA
- PLA2G1B (phospholipase A2 group IB): involved in, ISS PMID:16005851
- PIP5K1C (phosphatidylinositol-4-phosphate 5-kinase type 1 gamma): involved in, TAS PMID:19889969
- CXCL6 (C-X-C motif chemokine ligand 6): involved in, IDA PMID:8399143; IBA
- PIK3CA (phosphatidylinositol-4,5-bisphosphate 3-kinase catalytic subunit alpha): involved in, IDA PMID:9096344
- EDN2 (endothelin 2): involved in, IDA PMID:9696419
- S100A9 (S100 calcium binding protein A9): involved in, IDA PMID:12626582; IBA
- DPEP1 (dipeptidase 1): involved in, IEA
- CD300H (CD300H molecule (gene/pseudogene)): involved in, IDA PMID:26221034
- ITGB2 (integrin subunit beta 2): involved in, IDA PMID:12885943; IBA; IEA
- CXCL8 (C-X-C motif chemokine ligand 8): involved in, IGI with ICAM1 PMID:11564821; IDA PMID:24501198; NAS PMID:37433790; IDA PMID:8399143; 1 more
- JAML (junction adhesion molecule like): involved in, IMP PMID:15800062; IBA
- PIK3CG (phosphatidylinositol-4,5-bisphosphate 3-kinase catalytic subunit gamma): involved in, TAS PMID:17290298
- PPIA (peptidylprolyl isomerase A): involved in, IDA PMID:11943775
- GBF1 (golgi brefeldin A resistant guanine nucleotide exchange factor 1): involved in, IMP PMID:22573891
- CXCR2 (C-X-C motif chemokine receptor 2): involved in, IDA PMID:10820279; NAS PMID:37433790; IBA
- PIKFYVE (phosphoinositide kinase, FYVE-type zinc finger containing): involved in, IDA PMID:28779020; IBA; IEA
- EDN3 (endothelin 3): involved in, IDA PMID:9696419
- CKLF (chemokine like factor): involved in, IDA PMID:11415443; IEA
- BSG (basigin (Ok blood group)): involved in, IMP PMID:11943775
- S100A12 (S100 calcium binding protein A12): involved in, TAS PMID:18443896

Genes annotated directly: involved in, IBA (10):
- CXCL9 (C-X-C motif chemokine ligand 9)
- PF4V1 (platelet factor 4 variant 1)
- CXCL13 (C-X-C motif chemokine ligand 13)
- CCL27 (C-C motif chemokine ligand 27)
- CCL28 (C-C motif chemokine ligand 28)
- PF4 (platelet factor 4)
- CXCL10 (C-X-C motif chemokine ligand 10)
- CXCL5 (C-X-C motif chemokine ligand 5)
- PPBP (pro-platelet basic protein)
- TREM1 (triggering receptor expressed on myeloid cells 1)

Genes annotated directly: involved in, ISS (4):
- CXCL3 (C-X-C motif chemokine ligand 3)
- TGFB2 (transforming growth factor beta 2)
- PDE4B (phosphodiesterase 4B)
- SRP54 (signal recognition particle 54)

Shown not to apply (1):
- EDN1 (endothelin 1): involved in, IDA PMID:9696419

Complexes and other annotated entities (2):
- CXCL8-CXCR1 receptor-ligand complex: involved in, NAS PMID:37433790
- CXCL8-CXCR2 receptor-ligand complex: involved in, NAS PMID:37433790

GO term: neutrophil chemotaxis
The directed movement of a neutrophil cell, the most numerous polymorphonuclear leukocyte found in the blood, in response to an external stimulus, usually an infection or wounding.
Identifier: GO:0030593
Parent terms: is a granulocyte chemotaxis; is a neutrophil migration
